SH3RF3-AS1
Homo sapiens, miEAA, NPInter mature

microRNAs (2):
- hsa-miR-324-3p
- hsa-miR-342-3p
